# ZBTB6 (zinc finger and BTB domain containing 6)

Organism: Homo sapiens
Source: ChEA3, Enrichr query co-occurrence library
Content: the 300 genes that most often appear with the factor in gene lists submitted for enrichment analysis

Co-occurring genes (298):
NCOA3, EGR1, FEM1C, ZNF148, ZBTB41, BHLHE40, PDPK1, COLEC11, ARRDC3, HOOK2, RC3H2, HOOK1, HYCC2, CREB1, PXDN, OSBPL8, MYC, FOS, TRIM23, LCOR, YOD1, EFNA2, ZBTB26, TXNIP, EEA1,
ZNF292, QSER1, ANKRD12, JUN, GABPA, RSBN1, G2E3, HNRNPU, ATRX, LYSMD3, NFAT5, NR1D2, GMFB, MIER3, NUFIP2, POLR1B, MELTF, DDIT4, KLF6, RNF141, HECA, TCF7L2, CCNT2, CLOCK, SGK1,
NR4A2, TMED5, TAOK1, BCLAF1, SIRT1, HIF1A, PPP4R2, CPEB4, LRRC58, LIN7C, PHIP, ZBTB33, RNF138, AHR, LARP4, FOXN2, GDNF, SOCS6, RO60, MORC3, DDR2, PCMTD1, PRNP, MIER1, HSPH1,
ROCK2, ARHGAP5, MED13, MATR3, NEK7, PTP4A1, SNX13, PIK3R1, ZHX1, CDKN1A, SRSF10, ETNK1, DLEC1, SLC4A7, CREBRF, MTF2, TMEM106B, TNPO1, RICTOR, SLC38A2, MBNL1, LUC7L3, HSPA13, CTDSP2, UBE2W,
KLF4, PRP4K, RRM2B, RGS2, POLR1G, KLHL24, CHD1, CTDSPL2, HIVEP2, ERBIN, SLC7A11, SNX16, BBX, SP3, PANK3, TWF1, MAP3K2, RANBP6, SRSF1, SRCAP, ZEB2, SMARCAD1, STAG2, ZEB1, PAPOLG,
FBXL3, ZMAT3, MBTD1, KLF10, JUNB, ATF3, DNAJB4, RAB8B, SLC25A36, SKIL, ARID4A, TNKS2, CDC50A, EDEM3, TRAF3, FBXO30, BRIP1, TIPARP, ZZZ3, MAP3K1, SMAD5, TBL1XR1, INSL6, LCORL, RYBP,
RORA, CHORDC1, PTPN18, EXOC5, ATAD2, EPC2, DPY19L4, FAM76B, PIGU, XIAP, CHM, GTF2A1, ROCK1, TRPM7, UBA6, TRPS1, POLR2D, LRIG1, MGAM, PHF6, NRIP1, TOPORS, PPP4R3B, KLHL28, CD2AP,
PTBP2, CASP8AP2, ZDHHC21, UBN2, IREB2, DUSP12, DCP2, ESCO1, SLC35A3, CISD2, REEP3, PPP3R1, LNPEP, ZNF260, XRN1, ATM, ADAM10, ZBTB11, SMAD4, NR4A1, ID3, CBFB, SCOC, GATD3, NR3C1,
NMD3, MYSM1, ZFX, BTG2, NABP1, GLS2, ARL5B, PIK3CA, DUSP6, ARID4B, MBNL2, ARID2, RB1CC1, USP1, CUL5, SP4, OXR1, ZBTB18, KDM7A, USP47, ARID5B, MEF2C, NFIL3, RB1, CEP350,
SLC39A10, CHD9, CCN2, MRTFA, NFIB, FOSB, BPTF, ZFP62, HBP1, SGPP1, AKAP11, PHF20L1, ARHGAP12, STK17B, DMTF1, PGM2L1, RASA2, REV3L, ATAD2B, RHOB, CAPN7, IVNS1ABP, TTC14, DBT, PPP1CB,
PDS5B, SMAD2, STAT1, UHMK1, DCUN1D1, TSC22D2, CCNE2, RBPJ, IPO7, FRS2, CAND1, ATP6V1A, MAP4K3, PPP1R12A, WSB1, PNN, TMEM170B, NIPBL, INSIG1, KLF3, RANBP2, TRIP11, BMPR2, NPAT, SACM1L,
IL6ST, TFRC, SMCHD1, SMC4, PTBP3, THOC2, DDX3X, NAA50, UBR3, INSL3, CASD1, ETS1, SH3BGRL, DNAJB9, SOX4, TGIF1, PURA, CDC37L1, COPS2, YTHDF3, ENC1, PRKAA1, PTEN
